ABprapapaa
Caenorhabditis elegans, WormBase anatomy annotations

embryonic cell

Identifier: WBbt:0006282
Parent terms: is a embryonic cell

Genes expressed here (8):
- egl-18 (Putative transcription factor egl-18): WBPaper00004833
- elt-6 (Transcription factor elt-6): WBPaper00040986; WBPaper00004833
- hcp-3 (Histone H3-like centromeric protein hcp-3): uncertain, WBPaper00005281
- nhr-2 (Nuclear hormone receptor family member nhr-2): uncertain, WBPaper00002779
- plx-2 (Plexin-2): WBPaper00029396; WBPaper00040551
- ten-1 (EGF-like domain-containing protein;Teneurin-1;Tox-GHH domain-containing protein): WBPaper00025239
- vab-1 (Ephrin receptor 1): WBPaper00003020; WBPaper00040551
- vab-15 (Homeobox protein vab-15): WBPaper00051514

Genes expressed here: WBPaper00040986 (4):
myrf-2 nhr-23 rbm-26 R144.3
